Organism: Homo sapiens
Source: TFLink, small- and large-scale evidence (part 1 of 4)

Targets (11105):
AIDA, CTNNBL1, VPS35L, RPS4X, NSD2, TTLL5, PDE1B, CYP4V2, UBN1, AP2S1, TMEM106C, VGF, SESN3, ZNF70, NEBL, RBBP9, GIT1, RBM20, EIF3H, FUT6, MAPK14, ZFX, C11orf91, PSTK, RPA1,
SPACA9, DDX39A, CEP170, DNM3, NME6, MSI1, SRI, ATP6V1C2, CFAP36, HIRA, IL17RD, STK16, GIT2, NEK11, FBXO27, PWWP3A, CHAF1A, EFTUD2, COBLL1, CATSPERD, GDPD1, TBC1D2B, SALL1, STRN3, PAK1,
CACNA2D3, PYROXD1, SLC2A4RG, SEC22C, PRELID1, MBTD1, INTS15, N4BP2L2, SDF2, ZBTB14, FBXO45, ALG3, PARN, SENP6, NAP1L4, TRIM14, C5orf63, COPS8, CPSF3, GPR137C, CRIPT, POLR2C, UQCRC2, PRKD3, S100A4,
KIF2A, POLR2A, MCL1, RPL30, PPRC1, ZNF502, QRICH1, RPL32, ARFGAP1, TIMP3, HJURP, DGCR6L, SYNM, CLK2, NEURL1, SPR, TFF3, MAP3K20, CIRBP, KMT2E, CCDC92, KLHL17, ATE1, VWA5B2, AKAP12,
DCDC2, IMMP2L, C8B, PITHD1, CUZD1, SUMO3, CATSPERE, MGAT2, TMEM266, TMED8, RNF152, TDP1, SEMA7A, SNCAIP, PCNX4, ZNF84, TNRC6C, EIF3J, ABHD12, PEX12, ENAH, PPFIA4, GLTP, GJA3, SLC13A3,
NOLC1, RBM48, UBE2W, ECHS1, PHB1, TARBP1, MORF4L2, HNRNPA3, BLMH, TRAV6, SAMD4B, HSDL1, STAU2, AP2A2, PTH1R, SOD1, DLST, COPZ2, ATP13A1, CENPO, SIVA1, DTX4, NELL2, FGF13, CCND1,
SLC25A47, SLC30A5, RND2, MCRS1, GNB2, MFAP4, UGGT1, SEC31A, ZNF416, MEMO1, FHOD3, RPL22, PIGG, C6orf141, PIGO, ITGB8, XYLT2, FBXL8, PITX1, HLF, DENND11, TMEM128, CSRP2, AQP4, IL7,
CLPSL2, KCMF1, SYPL1, ZC3H7A, EDARADD, SS18L1, LTN1, C1orf122, NUPR1, SOX6, CCDC88A, BRAT1, PAK4, ZNF778, MPP2, CDK9, EMC4, ATP5PF, SLC35A5, GAS7, ING2, PTGS2, ETNK1, C15orf40, ALCAM,
RBX1, PRADC1, PFKP, HIBCH, PRP4K, EFEMP2, THBS3, ROBO4, MICAL1, PTOV1, PRELID3B, GNS, ADRA1B, MCTP2, NDUFS7, AP5S1, RNF207, ZNF74, KLHDC3, PEDS1, VSIG10, RSBN1, POLDIP3, RPL28, MSI2,
DEF8, CALM2, DPP3, PMAIP1, AGL, CEPT1, BID, NIPSNAP3B, GGACT, DNAL1, UBXN1, ZNF708, RNASEH2A, POLR3G, PCDH1, TCIM, CLCN3, ZFYVE27, APBB2, KHDC4, MAPKAPK5, ZNF467, B3GALNT2, CLASP2, RBBP8,
ELMOD2, ENDOV, CCDC14, ARHGAP42, PACSIN1, CETN3, ARHGEF1, KATNAL1, NXPE3, LMF1, CDC42EP1, ZCCHC24, CERKL, CZIB, KREMEN2, LEPROT, FOXN3, CCDC78, ACOX2, LPAR1, ZNF138, AMMECR1L, TNPO3, RPS6KA1, PLOD2,
ERI3, RUSF1, NARS1, ORC5, SIX1, DENND4C, CHPF, METTL8, ZNF133, U2AF1L4, RNF19B, JMJD6, PRKCE, ATP6V1C1, RNF169, USHBP1, CDC25A, EAF2, PIP4K2C, FTCDNL1, KBTBD7, IGDCC4, ZNF519, TRAPPC6B, ZNF574,
NHLRC2, ADGRL1, PRKN, DEDD, TMEM127, TRIM32, AHCYL2, CCDC174, ILKAP, IFT22, PCK2, MAPK9, UBL7, MTFR1, TMEM218, ESRRB, CCDC7, ARHGEF3, ZNF627, RFXANK, ARHGAP45, KAT2A, SBNO1, PPP1R1A, RAB26,
ERP44, FURIN, ZNF530, IQCC, RSPO2, ERBB4, OAZ2, TGOLN2, TREX1, RAB6A, OLFML2A, HEATR4, EVPL, CYBA, CALB2, LURAP1, LZIC, PCF11, MRPL40, QNG1, SOX13, MRAP2, CCDC68, CDIN1, PRKCI,
ZFHX2, FAM131C, REV1, CLHC1, ZBED11, FBXW5, XK, PPA2, AQP7, MST1R, NF1, GSTCD, HEATR6, EIF3A, SPATA18, ALMS1, SEC24B, PMPCA, IFNGR1, GGPS1, CEP295, PKN2, TRAF6, SLC35F5, CDA,
ITM2B, PTCH1, CACNG2, DNAI4, FKBP2, TMEM232, KCNH5, NFE2, LIMS1, MTARC1, HAAO, ROCK1, ZNF250, ENOPH1, SAP30, LSM7, ZNF677, C6orf132, ATP6V1E1, QTMAN, PTAR1, TUBG1, PITPNM3, HMGA2, C8G,
AAGAB, TIMP2, CMPK2, PACSIN2, MXD4, KDELR2, CCNA2, NSDHL, ZFP2, CBX3, CSTB, DCTN2, CTNNA1, MAP4K4, SUPT5H, RGPD8, C6orf89, TOPBP1, NSUN6, SLC5A6, HERC5, GPHRA, CCDC127, C1orf35, HSPA12A,
RPGR, DCAF15, CCNH, NXN, AGPAT5, TCAF2C, ZNF331, NUF2, CDV3, PPP1R3C, CHID1, IL21R, UGT3A2, HSPA1A, TRIM25, SLC22A5, EPHB3, OARD1, H2BC14, HOXA11, WFDC3, DEPDC4, CHCHD7, SRSF1, ECH1,
SLC24A3, ATAD2, SMURF2, KYNU, RUVBL1, TLNRD1, PDP2, ZNF566, UTS2B, TSSC4, CPZ, ARHGAP20, SPINT1, DHX58, TUT1, MBOAT2, SLC4A4, RNF10, ELK1, C1QTNF6, OXLD1, RPS6KA5, SAMTOR, PPT1, GPLD1,
LRRC1, SLC6A8, FICD, RPL13A, GCNT2, PGK1, ZNF680, SLC22A17, GOLGA1, ACSS2, MAD1L1, DNAAF9, OTOGL, PSMD8, ADAR, NEUROG1, CHP1, ASXL1, CLP1, ABHD18, VPS53, ZDHHC9, CC2D1B, STK24, SENP3,
TTC7A, PELO, HDAC6, SLC16A11, TFAP4, FAABTP, EXOC3L4, FGF22, DEF6, PLEKHF2, PEDS1-UBE2V1, DHRS3, BAZ2A, VEGFB, SERTM1, ZNRD2, TEAD4, LRPAP1, EVA1C, DTX3L, AHCY, UFSP2, CERS4, MCM2, TRIP12,
SGCB, NMT1, MACROD2, CHRNA5, ERC2, CHPF2, WIPF2, SNX18, KCNK10, LRP11, TPM4, PAX3, FAM13A, KCTD13, SMN1, MMP16, CAMK4, FBXO34, TJAP1, UCHL5, MRPL37, FLOT2, LRRC23, ZNF382, C5orf52,
PHF21B, TNS3, TRIP6, TXN, NEUROD4, PSD, TROAP, PPP1R9B, SLC25A51, MARF1, CDKN1C, PAOX, GPR176, CDC16, RBM28, CD47, GOLM2, VSIG10L, GADD45A, WRAP73, SLC25A4, TMEM223, ANKRD28, CLBA1, SYPL2,
FBXO22, MINAR1, ABR, ARHGEF37, RGS6, MKNK1, ZNF511, TMEM160, LAMTOR4, DHRS13, SMG7, PIP4P1, PTGER3, TACC1, SRSF3, ACTG1, GLCCI1, UHRF1, SNTG1, COA8, ROBO1, ZFAND5, TGDS, ZNF792, ADAM23,
COPB1, SAR1B, ANKZF1, DPY30, PRRX2, WIZ, C1S, BOLA2, TCHP, MLLT6, MPRIP, GNMT, USP44, BCAM, PACC1, RAMP1, LHX1, IDH3A, ZFPM2, BMP2K, MAZ, GATA4, ZIC5, DSTYK, ANKRD46,
PER1, RALYL, RSPRY1, SLMAP, ANO10, LTAP1, PHYH, AK3, FIRRM, TDRD3, CEP104, MAPKAP1, ARB2A, ANXA9, CENPBD1P, VPS28, CELF2, TMEM140, DXO, PPP4R3B, UBR5, MRPL18, BBOF1, CBX8, NTRK3,
ZGRF1, FAM174B, CSK, UGT2A3, MYL11, BEND5, DDX19B, MCUB, TRIM36, NUDCD3, HSD17B14, ZNF571, TMEM131, NKPD1, TMPRSS3, HSF4, PNN, OTUD3, POU2AF3, ZMYM2, SETD4, SLC7A11, ANXA2R, ASCC3, OSR2,
FLT4, GFI1B, ACAD9, ATP6V0D1, TMEM141, PRPF8, INPP5K, BCOR, CERK, ATOSB, TSPAN31, RASSF4, FBXL4, C17orf100, ATP13A3, HPS1, ACAT1, BMPR1A, G6PD, HDHD3, PRTN3, COMMD2, TYW5, CLDND2, TAPT1,
EHD4, ZNF266, TMEM59L, H2AC21, CLDN7, RIN3, PHKG2, WRAP53, LGR4, PARK7, FBXL13, ODAM, TM7SF2, S100A11, WSB1, HNRNPU, YY1AP1, NTRK2, SURF4, ZNF821, DNAJC2, PPARD, PPP1R3B, CCDC47, FGD6,
PARD3, YBX3, CBX4, RXYLT1, CS, MIEF1, ZDHHC24, RHOU, ADAMTS19, MTG1, MAEL, RHEB, ADA, GFRA1, RPL15, RIPK4, IL17RB, GNB1, RSBN1L, MID1IP1, LMBR1L, PHC2, LYRM9, GLYR1, PATL1,
AGAP2, IGLV6-57, MYORG, ARHGAP18, MAST3, SREK1, SAFB2, MEGF9, DOCK3, DLAT, PIAS4, UBA3, UBE2G1, SLC15A4, POP4, RNF166, VEZT, PTPN5, FNDC3A, LOX, CRACD, PDP1, RDH13, RFESD, MAP3K1,
BCAR3, SLC25A3, SLC35B2, MTF2, EMX2, MAP3K4, ZNF707, BCL3, DCUN1D2, LRAT, CCDC42, SHC1, TUBG2, MORF4L1, CEBPG, FAAP24, TGM2, ANKRD13A, MEST, GLRA2, SAR1A, PHF12, ZNF260, STOX1, CENPV,
TMEM126A, BTBD1, HNRNPH3, SNX10, HSBP1L1, UPK3BL1, EIF4EBP2, PPP1R8, ATXN7L2, PPP1R12A, CPM, NCAPD2, CHRNA7, SAYSD1, TMF1, NHEJ1, MATN3, TASOR2, TMEM147, JSRP1, PLCB4, PMP22, LEKR1, EIF5A2, ZKSCAN8,
VPS13A, THUMPD1, SHROOM3, BRMS1, SDHAF1, GALNT6, TRIT1, ACTN2, COPG1, SLC9A2, MAT2A, AMDHD1, LIN28B, NUP62, ITGA5, EBNA1BP2, NAAA, COL14A1, FAAP20, GIPC2, CIPC, PPP4R4, NEU1, AAAS, C21orf58,
MYO1C, WDR55, SLC25A42, VDAC2, SFT2D2, NAMPT, KNDC1, USP53, HTT, RPL23, ZNF672, FGFR4, FBXO43, FAH, IFT56, TMEM192, MIB2, AXIN2, MRPL38, CPD, OTULIN, NECTIN1, PTPN12, SLC30A9, GZF1,
USE1, PUS1, CEACAM1, TMEM63C, NDUFS2, HGSNAT, KDELR3, SLC1A4, ERMN, RANBP3, SLC17A8, ZKSCAN5, FXR2, NOD1, POGLUT2, IAH1, CNNM4, ZNF345, SEMA6A, GNPAT, C1QL3, SELENOO, EDF1, HSP90AB1, DNAJB9,
ICE1, DGAT1, DHPS, PLD2, SLC25A35, MT-ND4L, PPCS, SPATS2L, PGAM5, CAD, NNT, ZNF280A, FBXL14, CCDC157, TMEM45A, POTEF, CYB5R3, SLC16A6, SLC39A14, PDE4A, NRBP2, KIAA0319, RALGAPA1, LBHD1, EEF1E1-BLOC1S5,
RBM42, EIF2B1, POLR2I, CD2BP2, TMEM39B, KLHL25, TSPAN3, POLG, RNF19A, TTC27, SLIRP-OT1, TFIP11, LPIN3, ZDBF2, POPDC1, ZC3H13, RABEP2, TMEM70, SAMD10, MRPS24, MTCH1, SOX12, DMXL2, CNOT7, NFKB2,
TTI1, TACC3, GBA2, B3GAT2, ESR2, CD55, RAD23A, CDKN2C, LAP3, C1GALT1, MPHOSPH10, N4BP3, DGKE, MANEAL, FCHO2, AEBP2, CLEC16A, GRAMD1B, NONO, KANSL2, BRCA2, PARD6B, SRC, RPL36, ATP1A3,
SLC35D4, TANC1, GLIS3, ELL, RAD1, WDR90, TMEM260, SOWAHC, SAFB, TICRR, ZNF581, RPS21, SUPT4H1, WNT11, COQ4, ANKRD13C, LACC1, ACYP1, TBCEL, SERPINA1, FAHD1, ENGASE, CARHSP1, ACBD5, DAZAP1,
PAK6, PLEKHM2, TMCC3, AMBP, RPS8, GPBP1L1, TEX264, SLC16A2, SINHCAF, SEZ6, LHPP, CDAN1, PRKRA, ARPIN-AP3S2, DRC1, MARK3, PPP1R13L, RERE, ROGDI, TMEM14B, EIF5, CCDC88C, TEFM, PLEKHG3, ANKRD31,
AP3S2, EXT1, KIF1C, SIRAL2, DNASE1, HACD3, CDK2AP2, CUL1, FABP5, RPS12, ZFTRAF1, SMURF1, DAB2, AK9, ISG20L2, ZNF354C, TFB2M, ZNF777, POLR2F, TCF19, TSPAN9, CHMP1B, STAT1, MOB4, DNER,
MLXIP, TENM3, GNL2, INSIG2, ZNF239, IFNLR1, LBX2, RAB31, ANKRD13D, PHKB, ARF4, MOCOS, INTS13, BZW1, SH3BP5, ENTPD7, ACAA2, RPL18, KDM5D, RRAGA, GABBR2, TMT1A, THTPA, ATP11C, CYP2E1,
HUWE1, STK32C, VAMP3, TOMM22, PES1, PPP2CB, FBXW8, LRRC57, SUMO1, RBPJ, LRWD1, CNOT6L, RAD17, MADD, CDKN1B, TNFRSF19, UBE2D1, ABHD5, ISY1, TBCB, PTGFRN, RBP4, SLC60A1, TM6SF1, MICALL2,
FMR1, ADCK2, HMCES, KLK10, SH2D3C, ELP3, TIAM1, MLLT10, TECR, LGALS1, CXADR, RBM12, FAM120B, AP2A1, MSL1, RNPEPL1, WBP1, MED28, KSR2, IKZF1, RABGEF1, PPM1F, GABPA, PGAP1, LIN52,
PAN2, SLC23A1, DENND5B, ZNF112, ETFDH, ZNF865, RAB11FIP5, MX1, ZNF185, MICALL1, MAPK12, CHRAC1, PKD1, INAFM2, LYSMD2, PRPS2, GNB1L, ATF3, MRPL20, TBX2, ALDH3A2, TMED4, ZNF891, TECPR1, TMEM250,
MN1, MARCKS, CHST12, WNT10A, USP54, FAM229B, PHOSPHO1, RNF208, NT5M, NR2F2, HDAC4, PRR12, CAST, AIRIM, SUSD2, BRD8, MSX1, ARL8B, CGREF1, RAB33B, KLB, WNT2, GRM1, ZNF879, COBL,
PSMB9, CRY2, GDAP1L1, SLC38A2, FDXACB1, APTX, PASK, FBXW9, SLC35A1, ELOVL4, ENOX2, LYSET, PLXNC1, RHOJ, SERINC5, RBBP6, TSSK3, ARL4D, INPPL1, EXD3, ITGAX, PKP2, ATP5MF-PTCD1, HYCC1, ZNF623,
TRPC4, FGFR2, EZR, AIMP2, TMPO, NDUFB5, ANKRD20A3P, AVL9, PORCN, RBM26, CIAO2B, YTHDC2, ZNF275, AGBL5, ETHE1, VPS36, IRF2BP2, NQO2, IRF4, CLEC2L, MYLIP, SPRY1, SFT2D3, MSH3, XPO4,
ZBTB7A, NKX1-2, SPRED1, CILK1, S100PBP, CCAR1, BMP3, TAFA2, NRGN, BCL11B, PTDSS1, NOMO1, MIDEAS, PLPPR2, FYRD1, ZNF786, NLRC5, AMPD3, GLTPD2, BACE2, RPL27A, SRSF11, PIGX, HOXC9, GLMP,
GPBP1, DDX54, TKT, C12orf76, ELMO1, KCNH6, KIF22, RGS12, PRRG3, CKAP4, WHR1, IL12B, PCSK4, MYB, CHMP4C, BABAM1, APBB1, MOB1B, PCSK1, TPD52L2, KCTD14, HGD, UBXN2B, DORIP1, FOXP4,
FAN1, EID1, ELAC2, CA5A, MRPL44, UNC93A, SF1, PYCR2, ST3GAL2, HNRNPA2B1, SGO2, XPO7, MIGA2, PSMC4, SKOR1, PAH, DPY19L4, TAB1, PLOD1, CD151, PC, RXFP4, MAP2K2, FNBP4, ERG,
PITPNA, NFE2L1, CILP2, UCKL1, CAPZB, USH1G, ZDHHC12, ACTR10, DNAJC21, BCL2L1, SEC23A, ZMAT1, SLC20A2, SESTD1, SMOX, DRD1, LONP2, RAD9B, RAB11FIP3, TTC32, ASCC1, ZNF503, GNB4, SLC25A33, PIGBOS1,
GPX4, SH3YL1, TBC1D22B, THOC3, NRARP, SYNGR3, GRK4, DLGAP4, M6PR, TAF12, LGALSL, GRHL3, IFNAR1, EGFLAM, SPTBN4, CRY1, EIF4A2, ATP6V0B, NIP7, CAPN2, LDLRAD3, CARNMT1, CHTF8, PLGRKT, ANTXR1,
IST1, MROH1, GMNN, PET117, CNOT9, BLOC1S6, SIRT7, TPD52L1, CRCP, SOWAHA, ADAM10, CASKIN1, ETV5, LSG1, HNRNPDL, PRIMPOL, UQCR11, FANCD2, NRIP1, SDC4, TDRP, CSDE1, MTRFR, OXSM, GLI3,
SUPT3H, TATDN3, HEMK2, BRSK2, ZSCAN12, TIMM50, LTBR, RAD18, SVOP, ABCC10, MED21, PSMD2, ARFGEF1, H2AC11, MED25, ZNF783, B4GALT1, RRM2B, ZBTB12, KCNH2, HOXD11, RPAIN, ZBTB17, CMBL, EPS15,
SEPTIN8, SYNGAP1, TMEM14A, THSD4, HSPH1, PHLDB1, IL10RA, ZNF414, SEMA4D, ZMYM3, BICRA, WDR35, TMOD1, CLK1, TMC7, ERCC1, NAV1, MIDN, VMA22, RCBTB2, DYRK4, NT5C3A, TSNAX-DISC1, TIFA, IL1R1,
CDK11B, NDST4, ABHD17B, GCH1, ANXA2, IQCB1, SPIRE1, CNIH1, YIPF7, NMNAT1, IKBIP, SOX18, PLA2G6, CDO1, KNG1, B3GALT4, QDPR, OGFOD2, GTF3C5, ZFAND4, PREP, GALK1, EMP3, DGKZ, DPAGT1,
PDE4B, BCL2L12, BAIAP2L1, ZNF780B, RALGPS2, HAP1, STXBP5L, PPP2R5C, TMEM68, CDK5RAP2, ZNF670, SCRIB, LRRN1, ATP5MF, CACNG4, ARPC3, SAMD5, WDR93, STEAP2, BRD9, PFN4, TRMT61A, ARL5B, ZNF608, URB2,
N4BP2, INCENP, ZNF106, LHFPL5, LEO1, CYP51A1, LANCL1, HDAC10, ATP2C1, ZNF397, COL27A1, RANBP6, PLPP2, METTL15, CLNS1A, ANKRD2, ORC2, RECK, HEATR3, GTPBP3, GXYLT1, SMAGP, PAAF1, SLC41A3, ICAM4,
HMGCR, FIP1L1, MSANTD3, DRC3, PIN4, ATRNL1, MESD, HGFAC, FBXL16, EXOC6B, UBXN4, MRPS11, SORBS3, VPS72, SNAPC3, CENPA, MAST2, IFT25, POR, TUBGCP2, MICOS10-NBL1, PDZD11, FLRT3, SLC38A1, PALB2,
FBLL1, TIPARP, TLK2, YOD1, SMAD3, MNAT1, TMCO4, PYURF, CENPX, AGTPBP1, PPP2CA, MZT2B, ABHD14A, TMEM258, DPH6, ADPRS, ZBTB20, TENM4, PROCA1, MAPK1IP1L, CHCHD6, ATP8A2, CRIPAK, RBM43, PIGF,
ETV2, PRRG2, ZSCAN31, ASIC1, C3orf38, SLC33A2, HSPA6, COL6A2, RNF187, KCNIP2, PHACTR4, HIVEP2, DNAJC11, ZNF79, NCOA6, CAPRIN2, DUS2, GPAA1, HDLBP, RTL8A, FAM174C, MTHFD2, RECQL4, KIAA1549, R3HCC1L,
RGP1, ZNF852, PANK4, MICAL2, MAOB, POLE3, STOML1, INAVA, ZNF365, GEN1, DPYD, ZSWIM7, CXCL3, ZCWPW2, KLHDC2, URB1, PDE4D, SELENOW, PMS2, KCTD5, FRMD5, PUS7L, H2BC21, PLEKHG4, MIEN1,
OSCAR, MKRN1, INSIG1, ZNF483, PDZD8, ZNF321P, ZNF428, RCC2, LRP3, NDUFS8, SAAL1, SLC38A9, ACOXL, ZIC2, EPS8L1, NLGN1, GARIN5A, ZMYM5, UGT8, PDE2A, MTSS1, FBXL6, LHX2, TUBE1, GOLPH3,
TDRD1, ASS1, COMMD5, DICER1, TZMP1, SMG1, ATF5, KLHL27, SYT17, RRAGC, USP22, PRR5L, DEGS1, SPATA6L, TCF25, FAM133B, FSIP1, AKAP1, USPL1, MYO19, ARPC2, WDR53, CPT1B, ASXL2, H2AC18,
ZFAND6, PFDN1, KCNS2, RTL5, CYRIB, PPIL6, FUBP1, PPP1R13B, FOXO6, PDGFB, CCDC82, ACACA, ARF3, TEAD3, NOX4, NADK, FAM237B, AMT, SMCO4, DNAJB6, MYBBP1A, COMMD3, MRPS30, AHSA2P, CHRM3,
INSM2, ETV4, AFG1L, GAK, OSBP2, GABRA5, FRMD4A, PTPN14, FAHD2A, SUCO, GTPBP4, GCAT, FNDC3B, SGMS1, DUS3L, C9orf72, PGGT1B, ATG4C, PLEKHB2, MRPL51, NUDC, NTN3, GMEB1, ZNF480, TLCD4-RWDD3,
MRNIP, MID2, TELO2, FIG4, PLA2G15, ADORA1, PLEKHA5, CKS1B, ACBD4, MORN2, ATOH1, FLAD1, ITGB3BP, PACS2, ALG14, F3, ANKRD36B, RPL17, ATXN10, PPP6R3, WSCD1, PANX2, PTRHD1, CCDC61, SEC24D,
USP13, HTRA2, LOC441493, PIK3R2, DCAF11, ZFPM1, SAC3D1, EPHB2, ADAP2, EBF3, RPIA, ARAP2, JMJD1C, AGMAT, SLX4, RETSAT, CTTN, IMPA1, ARHGAP21, GON4L, TIMM44, KLF15, NCOA4, ANK1, CDH23,
GDF6, PGCKA1, DEDD2, NKAIN1, CD109, PHF14, NAA20, XPO6, GMCL1, MYOCD, E2F7, RFC3, KIF13B, SNX12, GSTA4, CLDN12, MICU3, SMG5, VIL1, BARHL1, TAFAZZIN, PTGFR, NID2, RHOQ, CUTA,
NUP160, EMILIN3, TET3, MPHOSPH9, CNNM3, PRMT3, NR2C2, SPRED2, AARD, CDKAL1, TMEM255A, IHH, CRHR1, PRKRIP1, ZNF175, LNPK, FTO, PDXP, ARL13B, TAP1, P4HA2, STMND1, ABCA2, FASN, ACAD8,
MSRB1, ZNF468, NR2F1, SLC39A1, FOXO3, WNT5A, ABCC6, TMEM79, HAUS3, PIGQ, C2orf81, EGLN2, COA1, CCNT2, TP53BP2, DBNL, KATNBL1, ART4, RNPC3, CMTM6, CROT, TVP23C, INPP1, SLC6A17, TOP6BL,
NFKBIB, USP43, GSTK1, EFEMP1, AKAP19, C9orf85, LRFN4, UTP14A, UQCC4, AP1S3, ACADS, TMEM222, INPP5B, COXFA4L3, NET1, FGGY, CLIP2, SYNJ1, FECH, CHML, RPL12, UNG, ZSWIM1, WWP1, RAP2A,
STRN4, MTFR2, ZNF169, KCTD15, PDRG1, COG4, MYDGF, NT5C, PLAGL2, POMGNT2, ZNF358, ARMC3, ATG4B, NOP56, CSNK1D, EIF2B3, ZNF496, RAB27A, RAD50, TTC9C, SPC25, TBCK, SNRPF, FOXP1, TAF10,
NETO2, C8orf88, ARNT2, CCDC116, ADGRA2, SLC7A2, PURB, TSPAN4, SORBS1, COX14, MKLN1, FGA, CKB, INTS6, RPS24, MFHAS1, MTNAP1, CDK5R1, TTC6, BMPR1B, ZNF570, PPP1R3E, AP3D1, DIS3L2, ASDURF,
MEIS2, ST3GAL5, EXOG, SLC22A15, ST6GALNAC6, IFRD1, WIPI2, GGT7, NUP214, EHMT1, PVR, TOMM5, NUDT13, NSA2, PPP2R3B, HIF1A, OAZ1, SOWAHD, GABPB1, EFCAB5, TMEM108, MORN1, SNX8, ST7L, HRH1,
HPS6, ZNF587, WFIKKN1, USP19, GOPC, PGAP4, RINT1, LCORL, NAA25, SLC66A1, RFLNA, GRTP1, MGRN1, FA2H, ABRACL, MAP3K10, C16orf95, SLC71A1, DEXI, NOVA1, OTUB1, HHIP, NECAB2, CYB5D1, EFHD2,
TTC12, SON, RNF121, ZNF431, GRK5, PPM1E, CMTR2, DNPEP, FJX1, ZNF813, HIPK2, NDUFS5, USP9X, SLC25A30, TRAPPC2L, TTC21B, DGCR2, LGI2, CPLANE2, CEP95, ALG10, DIPK2A, ADGRG7, RECQL5, SKA1,
GRM2, GGA3, FNTA, ZNF174, ICA1L, MTTP, IFI30, SLC25A39, EXOSC9, PSENEN, TATDN1, MCRIP2, BAG1, POC1B, MYCL, AUTS2, PLEC, NEU4, DOP1A, IGF2BP1, DSC3, TEX14, SAP130, TMCO2, CYBRD1,
GPT2, RIPK1, TMPPE, MTCH2, BARX2, ZBTB40, SHQ1, SPCS3, TMEFF1, RASGRP2, KIFC3, EXOC3L1, GDAP2, ZNF605, DENND10, ODAD2, PDCD4, SETD7, SLC35B3, REPS1, EXOC5, MACIR, ASF1B, EIF5B, GPR157,
PRDX2, NUDT3, EMC10, SLC10A7, GRAMD1C, MRPL49, CHCT1, TSC22D2, EML1, NDUFAB1, LAMB1, ATF1, ZNF764, USP33, CTDSPL2, ZNG1E, DPY19L3, C11orf68, WTAP, COMMD6, DENND2B, CARM1, FNIP2, GCNT1, HHATL,
PRKCZ, TLE1, KLF4, KCTD11, SCGN, PA2G4, NOL8, RNF157, FUZ, CBS, HEATR5B, ATF7IP, NKIRAS2, FERRY3, RBM4B, FAR1, SGSM1, ARL6IP4, CDK13, SV2C, IMPA2, RASSF10, RUBCN, CCT4, POLR1C,
SNRNP200, ATRAID, CRYGC, C11orf98, TTLL11, SARS1, PPM1J, ARL6, TAF1, LRP6, RHPN1, CMSS1, ZNF91, SCNN1G, VCL, TOR1AIP1, LRFN5, PYCR3, LRIG1, TSPAN15, ZNF516, GRP, EEIG2, NSL1, CDC14A,
PPCDC, DDX50, ZNF789, SPATA17, TPRA1, EZH2, MRPS35, GSR, RAB24, CHST10, ASL, PTCD2, HERPUD2, ZNHIT3, EPCAM, SLC37A2, PPP1R16B, GNAO1, AKAP17A, SAMM50, ARGLU1, SPATA33, BICC1, PAIP2B, LRRTM4,
CDC42BPA, CIAO3, ATL2, PLEKHH2, GDF7, GARRE1, FGFR1OP2, TCP11L1, MAP3K11, RNF214, HMGXB3, PLEKHA6, IDE, PCNX1, MBD6, TENT5C, TESK2, MARCHF7, DNASE1L1, CENPS-CORT, TMEM178A, FAM20C, NR6A1, AURKAIP1, HMGN3,
PSMD3, RBM15, NR4A1, KCTD12, TMED5, RNPS1, LARP4, TENT5A, MCHR1, ANKRD24, HMGXB4, SF3B5, CAMK2D, BTN3A2, TALDO1, OVOL2, CPAP, EME2, PRDX1, TUBB, ING5, POLD1, ISCA2, VMA12, URGCP,
MET, NOP53, NAGK, CAPS2, ANKRD52, SECISBP2, LMO7, TSG101, MDC1, CRACDL, NPHP4, ZNF585B, ITCH, MTX1, GRID2IP, DHCR24, EFNB3, ARHGEF12, NANP, ETFA, RIPOR2, TMEM191C, LONP1, FAM131A, GOLM1,
PEX13, STEAP1B, PGBD1, CABP1, ABCD4, FIBP, SACK1B, AQP3, FANCA, ANKRD27, C19orf53, LMAN1, DDB1, FAM111B, NACAD, NDEL1, HNRNPAB, ELP4, SPG7, ZMAT5, TFPI2, TRIM26, TUBGCP5, EDDM13, DDX18,
ZNF436, RPS2, NFATC1, IL15, GAB1, FAM120C, PLSCR1, ACSM5, NOXA1, COMMD3-BMI1, MYLK, ECI1, NTAQ1, TMEM54, SAMD4A, COTL1, IL15RA, TGFB2, TOMM34, MAGIX, PTRH2, CAMK2B, ANKRD13C-DT, RAB9A, BRPF3,
C2orf68, JMJD4, FOXN2, RAD21L1, LRFN3, SETDB2, SNX9, UBL3, ETS1, PDCL, PRR14L, PEX5, BBOX1, MEGF6, ERO1B, ARX, ZNF224, YPEL3, RBM45, ZDHHC17, SEH1L, NEK5, VSNL1, PIK3CB, HPGD,
SLCO4C1, FOXQ1, PTPN21, SERPINI1, NME3, SULT4A1, HOMER2, THRAP3, PRDM2, ENO1, VPS29, KIAA0513, PAIP2, RGCC, ZNF561, PSAT1, RNF144A, DHX9, ANTKMT, FANCG, CDT1, UBP1, ST8SIA4, MAPK6, KIF18A,
WBP4, ALYREF, DMD, GNAI2, ZMYND19, PATL2, ARHGAP10, OGDHL, LLGL1, CBY1, MT-ND4, GGCT, KCNC3, SOX30, RGL1, PHLDA3, ANKRD40, MED13, RING1, MANSC4, MDK, FRMD3, AP1S2, PRPF39, EML4,
GEMIN7, MYRIP, FLT3, LMO3, ZNF235, CA13, SNRPD1, JADE2, AXL, HECW2, ARF5, ZC3H4, ZSWIM9, SLC22A23, PDSS1, FBXO6, GAP43, ZNF713, CCPG1, PURA, EDC4, HTR7, GPC3, NKTR, BBS2,
IPO7, NAA10, RPS19, NOS3, ZBTB8B, NBPF11, TMEM164, ZNF316, ASH1L, NDUFA11, PRH1, LRRC27, HK2, THAP12, RPAP2, DST, NUP37, RAB35, POFUT4, FST, RGS5, HRH2, SFXN5, PHKA1, TRIM69,
FAM222B, TIRAP, ATMIN, PDZRN3, ELF1, SAMD12, GORASP2, MTOR, DHCR7, PIK3C2B, CC2D1A, TCF4, PIH1D1, MTIF3, KATNIP, KCTD1, TTC39A, FOXO1, TMEM106B, NEXN, PDGFD, PTGES3L, PKDCC, TBKBP1, NUDT1,
COL5A1, KDM7A, GUF1, BUD31, NRP2, P2RX5, CTR9, PNPT1, WDR20, TBC1D14, EVA1B, KIF15, BRI3, DDRGK1, PDF, KRT8, ARMC7, HPSE, EVC, PLD1, NPTN, NEK8, PCDHGA4, WNK3, ANKRD11,
NOC3L, COX4I1, SFXN1, AMN1, UST, ARL15, SLC25A13, NDC80, RPL14, H2BC4, HEXD, COX16, FITM2, TOP1MT, RIMKLA, COA5, ELN, C5orf47, CCDC107, PHF23, SSB, SLC13A4, ZNF791, TAF8, LMNTD2,
RAB5C, AGAP3, NAPA, PIAS1, CEP63, PCDH7, ZNF688, TRUB1, OBI1, SHISAL2B, GPR143, ING3, FYCO1, SNUPN, PRKAR2B, CHIC2, SDF2L1, TRIOBP, POLR2E, FPGT, KLF16, SP4, CAPZA2, SYN3, TUFM,
INTS10, TXN2, ATPAF2, SEC11A, CPEB3, GNAQ, FAM91A1, MANEA, ZFP91-CNTF, P4HB, NDUFA12, LGALS8, CFAP61, IFNAR2, P4HA3, RUNDC3A, IZUMO4, SLC6A12, RPL35, GOSR1, MVP, METTL18, SUPV3L1, LMNA, NFE2L2,
ORC3, ACTN1, PAPSS2, ST3GAL4, NAT14, FAM156A, RELCH, HSD17B11, KLHL22, ZNF367, TMUB1, MCF2L, ATG9A, IL23A, TMEM37, MTMR12, BDNF, MPHOSPH8, ADAMTSL5, KCNJ5, BORCS5, ODR4, ZC2HC1A, UQCC1, CCDC8,
PHYHIPL, TFE3, ATP8B2, CHST4, ENTPD8, UFM1, NBEAL2, ANKS6, ALAS1, KTI12, PRRC2A, IMP4, CASP9, BTD, TMEM65, LIN7C, DAG1, ZNF114, HPD, RNF43, TMEM184C, UBE3C, PLAAT1, MAP2K1, PCSK5,
SPEG, UBA6, MTRR, WSCD2, IKBKB, PYCR1, PPP6C, LAMP1, ATP5F1B, BET1, NID1, TMEM167A, RFC5, SPOUT1, TACO1, ZNF491, FRMD8, AKAP9, RHOC, NSFL1C, DLG3, MDH2, SMARCA2, TBC1D30, SAP30BP,
FAM177A1, ACTR6, RNF13, DOCK10, DNAAF11, HSF1, WDR17, TRIM65, HADHB, HES4, BRCA1, PLCG1, SPOCK1, CCDC87, HTD2, SMIM8, TMEM41A, ZFP36L1, ABHD14A-ACY1, ELOB, CBLL1, ZDHHC2, KCNB2, RPL38, TRPM4,
ITGB1BP1, BOLA1, RRBP1, TXNDC17, SEC14L5, PDIA4, TSC1, SPTAN1, APP, HOMEZ, ADGRE3, CTF1, CORO6, POLA2, RFX1, SETD2, ABAT, DOCK1, HIVEP1, DOCK4, MAF, AMIGO2, TMEM97, USP5, ARHGEF25,
DENND2C, RAPGEF1, UCP2, KLLN, COA6, SS18, DBNDD1, TBL2, NCBP1, C8orf82, ZDHHC13, SLC7A6OS, PSMF1, ACCS, MAML1, CHN2, PCDH10, MTCL1, ZNF709, FMC1, NT5E, MON1A, MRPL30, LSM14A, TBC1D1,
MIF4GD, NPNT, FBN2, PAXX, SHARPIN, PARP6, NEURL2, NEIL3, PIGW, CHUK, CCNJL, SP1, C8orf33, UAP1, NPTX2, FOXK2, RUSC1, ARHGAP26, ANXA4, FAM234B, EPN1, SPRY4, TMEM220, GRB14, OTULINL,
FANCM, BECN1, SLC2A4, VWA3B, GALNT11, PRSS27, DTNB, CHKB-CPT1B, HEY1, RNF31, ZNF549, LAMTOR2, NHLRC3, AP1B1, CYP2D7, FOXA2, SLC25A19, H2AX, HPCAL4, AARSD1, DGKQ, PITPNC1, COP1, EOMES, INO80,
SGK3, FMNL3, LIME1, SLC11A2, FGF12, MRFAP1, FBRS, USP24, ZNRF3, ECSIT, FADS3, MSL3, GMFG, UXS1, RUFY1, THOP1, POLD2, ESYT1, ATP8B3, VCP, COQ10A, PTCD1, EPB41L2, C2orf92, UBE3D,
TCTA, LHB, E2F3, RRS1, DONSON, SYN1, DNAH14, SNX22, B3GALNT1, WDR83, ADAMTS1, ZFAND2B, MRPL15, PSD4, PPARA, EIF3E, COPE, HECTD2, PHB2, TAX1BP3, COL25A1, PDIA6, SSRP1, GCLM, H2BC26,
BHLHE41, ZBTB9, H6PD, ACVR1B, SCN3B, MICAL3, MYCN, PRR4, ONECUT1, KIAA0930, PSD3, TTC33, ARHGAP44, TAS1R1, RILP, ATF7IP2, KLF13, RHBDD1, LRRC40, PLBD2, ZSCAN9, RNF115, EML5, RBM19, UQCRC1

Transcription factor: ZBTB26 (zinc finger and BTB domain containing 26)
